Organism: Homo sapiens
Source: Rat Genome Database Pathway Ontology annotations
Evidence codes: IDA direct assay; ISO sequence orthology; ISS sequence or structural similarity; TAS traceable author statement

Genes annotated directly (9):
- GSTA1 (glutathione S-transferase alpha 1): IDA PMID:17197701
- GSTA2 (glutathione S-transferase alpha 2): IDA PMID:17197701; TAS PMID:10720752
- GSTA3 (glutathione S-transferase alpha 3): IDA PMID:17197701
- GSTA4 (glutathione S-transferase alpha 4): TAS PMID:10720752; ISO PMID:11018474
- GSTM1 (glutathione S-transferase mu 1): TAS PMID:10720752
- GSTM2 (glutathione S-transferase mu 2): TAS PMID:10720752
- GSTO2 (glutathione S-transferase omega 2): TAS PMID:10720752
- GSTP1 (glutathione S-transferase pi 1): ISO PMID:11018474; ISS PMID:15110098
- GSTT1 (glutathione S-transferase theta 1): TAS PMID:10720752

Pathway: glutathione conjugation pathway
The glutathione conjugation of endogenous and exogenous electrophilic compounds represents a major pathway phase II biotransformation. The glutathione conjugates may either be excreted or undergo further processing.
Identifier: PW:0000373
Parent terms: is a oxidative stress response pathway; is a phase II biotransformation pathway
